Organism: Mus musculus
Source: Alliance of Genome Resources curated wild-type expression
Aspect: anatomical structure

Genes expressed here (60):
- Pitx3 (paired-like homeodomain transcription factor 3): (TS23, RNA in situ) PMID:9620774
- Ltbp3 (latent transforming growth factor beta binding protein 3): (TS23, RNA in situ) PMID:21267068
- Dusp1 (dual specificity phosphatase 1): (TS23, RNA in situ) PMID:21267068
- Gsc (goosecoid homeobox): (TS22, RNA in situ) PMID:9566956
- Atp6v1b1 (ATPase, H+ transporting, lysosomal V1 subunit B1): (TS23, RNA in situ) PMID:21267068
- Cxxc4 (CXXC finger 4): (TS23, RNA in situ) PMID:21267068
- Mmp9 (matrix metallopeptidase 9): (TS23, RNA in situ) PMID:21267068
- Atp2a1 (ATPase, Ca++ transporting, cardiac muscle, fast twitch 1): (TS23, RNA in situ) PMID:21267068
- Pamr1 (peptidase domain containing associated with muscle regeneration 1): (TS23, RNA in situ) PMID:21267068
- Kank1 (KN motif and ankyrin repeat domains 1): (TS23, RNA in situ) PMID:21267068
- Angptl2 (angiopoietin-like 2): (TS23, RNA in situ) PMID:21267068
- Smagp (small cell adhesion glycoprotein): (TS23, RNA in situ) PMID:21267068
- Fgf6 (fibroblast growth factor 6): (TS21, RNA in situ) PMID:8223280
- Lepr (leptin receptor): (TS23, RNA in situ) PMID:21267068
- Pole2 (polymerase (DNA directed), epsilon 2 (p59 subunit)): (TS23, RNA in situ) PMID:21267068
- Angptl1 (angiopoietin-like 1): (TS23, RNA in situ) PMID:21267068
- Myl6b (myosin, light polypeptide 6B): (TS23, RNA in situ) PMID:21267068
- Atp8b2 (ATPase, class I, type 8B, member 2): (TS23, RNA in situ) PMID:21267068
- Col8a1 (collagen, type VIII, alpha 1): (TS23, RNA in situ) PMID:21267068
- Abtb2 (ankyrin repeat and BTB domain containing 2): (TS23, RNA in situ) PMID:21267068
- Myod1 (myogenic differentiation 1): (TS23, RNA in situ) PMID:21267068
- Ncmap (noncompact myelin associated protein): (TS23, RNA in situ) PMID:21267068
- BC061237 (cDNA sequence BC061237): (TS23, RNA in situ) PMID:21267068
- Thbd (thrombomodulin): (TS23, RNA in situ) PMID:21267068
- Lrrtm3 (leucine rich repeat transmembrane neuronal 3): (TS23, RNA in situ) PMID:21267068
- Podn (podocan): (TS23, RNA in situ) PMID:21267068
- Pgam2 (phosphoglycerate mutase 2): (TS23, RNA in situ) PMID:21267068
- Nell2 (NEL-like 2): (TS23, RNA in situ) PMID:21267068
- Arpp21 (cyclic AMP-regulated phosphoprotein, 21): (TS23, RNA in situ) PMID:21267068
- Sox8 (SRY (sex determining region Y)-box 8): (TS23, RNA in situ) PMID:21267068
- Slc35e3 (solute carrier family 35, member E3): (TS23, RNA in situ) PMID:21267068
- Eif2s3x (eukaryotic translation initiation factor 2, subunit 3, structural gene X-linked): (TS23, RNA in situ) PMID:21267068
- Ca3 (carbonic anhydrase 3): (TS23, RNA in situ) PMID:21267068
- Atosa (atos homolog A): (TS23, RNA in situ) PMID:21267068
- Bnip3 (BCL2/adenovirus E1B interacting protein 3): (TS23, RNA in situ) PMID:21267068
- Acsl4 (acyl-CoA synthetase long-chain family member 4): (TS23, RNA in situ) PMID:21267068
- Ccn4 (cellular communication network factor 4): (TS23, RNA in situ) PMID:21267068
- Slitrk1 (SLIT and NTRK-like family, member 1): (TS23, RNA in situ) PMID:21267068
- Flnc (filamin C, gamma): (TS20, RNA in situ) PMID:10679933
- Vav3 (vav guanine nucleotide exchange factor 3): (TS23, RNA in situ) PMID:21267068
- Tox (thymocyte selection-associated high mobility group box): (TS23, RNA in situ) PMID:21267068
- Matn3 (matrilin 3): (TS23, RNA in situ) PMID:21267068
- Nedd9 (neural precursor cell expressed, developmentally down-regulated gene 9): (TS23, RNA in situ) PMID:21267068
- Myot (myotilin): (TS23, RNA in situ) PMID:21267068
- Adgra3 (adhesion G protein-coupled receptor A3): (TS23, RNA in situ) PMID:21267068
- Cped1 (cadherin-like and PC-esterase domain containing 1): (TS23, RNA in situ) PMID:21267068
- Pitx1 (paired-like homeodomain transcription factor 1): (TS23, RNA in situ) PMID:21267068
- Smoc1 (SPARC related modular calcium binding 1): (TS23, RNA in situ) PMID:21267068
- Hspa4l (heat shock protein 4 like): (TS23, RNA in situ) PMID:21267068
- Pdgfc (platelet-derived growth factor, C polypeptide): (TS23, RNA in situ) PMID:21267068
- Nefl (neurofilament, light polypeptide): (TS21, immunohistochemistry) PMID:23082226
- Ltbp2 (latent transforming growth factor beta binding protein 2): (TS23, RNA in situ) PMID:21267068
- Nes (nestin): (TS23, RNA in situ) PMID:21267068
- Thbs1 (thrombospondin 1): (TS23, RNA in situ) PMID:21267068
- Btbd3 (BTB domain containing 3): (TS23, RNA in situ) PMID:21267068
- Egfr (epidermal growth factor receptor): (TS23, RNA in situ) PMID:21267068
- Hoxa10 (homeobox A10): (TS23, RNA in situ) PMID:21267068
- Fbln2 (fibulin 2): (TS23, RNA in situ) PMID:21267068
- Rtn4 (reticulon 4): (TS23, RNA in situ) PMID:21267068
- Spry4 (sprouty RTK signaling antagonist 4): (TS23, RNA in situ) PMID:21267068

Further genes annotated to more specific terms (83):
Adam12, Adam8, Amer1, Bicc1, Bmp3, Bmp6, Bmpr1b, Cacna1c, Cacna1h, Ccn2, Chrd, Clec10a, Clec3a, Col10a1, Col1a1, Col24a1, Col2a1, Cxcl12, Dll1, Ebf3, Erg, Esr1, Fancc, Fat1, Fgf18,
Fgfr1, Fgfr2, Foxc1, Foxp2, Fry, Gadd45b, Gas1, Gas2, Gli1, Hoxc10, Hoxd9, Htra1, Ifitm5, Ihh, Irx3, Kdr, Klf4, Krtap13-20, Lpl, Man1a, Matn1, Mmp13, Mmp14, Mospd1, Myh3,
Myh7b, Ncoa1, Nrp2, Ofcc1, Olfml2b, P3h1, Pacs2, Papss2, Pecam1, Prdm1, Ptprv, Rps6kl1, Runx1, Slc16a2, Slc7a5, Slc7a8, Smc3, Sox5, Sox6, Sox9, Spp1, Spred2, Tal1, Tenm4, Timp1,
Timp3, Tle1, Tmtc2, Trps1, Tsc22d1, Vegfa, Zfp445, Zfp879

Structure: upper leg mesenchyme
Identifier: EMAPA:17501
Parent terms: is a hindlimb mesenchyme; part of upper leg
Child terms with annotated genes: femur pre-cartilage condensation (11); femur cartilage condensation (58); upper leg rest of mesenchyme (21)
